GO term: triacylglycerol lipase activity
Species: Candida albicans SC5314
Database: Gene Ontology annotations
Description: Catalysis of the reaction: a triacylglycerol + H2O = a diacylglycerol + a fatty acid + H+.
Identifier: GO:0004806
Synonyms: TAG activity; triglyceride lipase activity
Parent terms: is a lipase activity; is a carboxylic ester hydrolase activity
Aspect: molecular function
Evidence codes: IBA biological aspect of ancestor; IEA electronic annotation

Genes annotated directly: enables, IEA (11):
CAALFM_C201920CA, LIP1, LIP10, LIP2, LIP3, LIP4, LIP5, LIP6, LIP7, LIP8, LIP9

Genes annotated directly: enables, IBA (4):
- CAALFM_C304350CA (uncharacterized protein)
- AYR2 (Ayr2p)
- CAALFM_C103430WA (triglyceride lipase)
- AYR1 (acylglycerone-phosphate reductase)
